GO term: negative regulation of flocculation
Species: Schizosaccharomyces pombe
Database: Gene Ontology annotations
Description: Any process that decreases the rate, frequency or extent of the non-sexual aggregation of single-celled organisms.
Identifier: GO:0060257
Parent terms: is a negative regulation of cell-cell adhesion; is a regulation of flocculation
Regulates: negatively regulates flocculation
Aspect: biological process
Evidence codes: EXP inferred from experiment; IMP mutant phenotype

Genes annotated directly (2):
- gsf1 (protein gsf1): involved in, IMP PMID:23236291
- scr1 (DNA-binding transcription repressor, glucose sensing, Scr1): involved in, EXP (happens during single-celled organism vegetative growth phase) PMID:35924983
